GO term: L-arginine transmembrane transporter activity
Species: Gallus gallus
Database: Gene Ontology annotations
Description: Enables the transfer of L-arginine from one side of a membrane to the other.
Identifier: GO:0061459
Synonyms: arginine transmembrane transporter activity; L-arginine transporter activity
Parent terms: is a basic amino acid transmembrane transporter activity; is a L-amino acid transmembrane transporter activity
Child terms with annotated genes: high-affinity L-arginine transmembrane transporter activity (1); L-lysine:L-arginine antiporter activity (1)
Aspect: molecular function
Evidence codes: IBA biological aspect of ancestor; IDA direct assay; IEA electronic annotation; ISS sequence or structural similarity

Genes annotated directly (7):
- SLC7A6 (solute carrier family 7 member 6): enables, IBA; IEA
- LACAAT2L (low affinity cationic amino acid transporter 2-like): enables, IBA; IEA
- SLC7A2 (solute carrier family 7 member 2): enables, IDA PMID:20399881; IBA; IEA
- SLC7A1 (solute carrier family 7 member 1): enables, IBA; IEA
- SLC7A3 (solute carrier family 7 member 3): enables, IEA
- SLC38A4 (solute carrier family 38 member 4): enables, IEA
- PQLC2 (PQ loop repeat containing 2): enables, IBA; IEA; ISS

Further genes annotated to more specific terms (1):
- SLC25A29 (solute carrier family 25 member 29)
